positive regulation of dopamine uptake involved in synaptic transmission
Homo sapiens, Gene Ontology annotations

Any process that activates or increases the frequency, rate or extent of the directed movement of dopamine into a cell.

Identifier: GO:0051586
Synonyms: positive regulation of dopamine import involved in synaptic transmission; up regulation of dopamine uptake involved in synaptic transmission; up-regulation of dopamine uptake involved in synaptic transmission; upregulation of dopamine uptake involved in synaptic transmission
Parent terms: is a positive regulation of neurotransmitter uptake; is a regulation of dopamine uptake involved in synaptic transmission
Regulates: positively regulates dopamine uptake involved in synaptic transmission
Aspect: biological process
Evidence codes: IC inferred by curator; IDA direct assay; ISS sequence or structural similarity

Genes annotated directly (3):
- DRD4 (dopamine receptor D4): involved in, IC PMID:1840645
- RAB3B (RAB3B, member RAS oncogene family): involved in, IDA PMID:20007772
- DRD2 (dopamine receptor D2): involved in, ISS
